Cell type: Enterochromaffin cell, Undefined
Species: Homo sapiens
Database: CellMarker 2.0
Cell Ontology: CL:0000577
Papers: Charting cellular identity during human in vitro β-cell differentiation. Nature 2019 (PMID 31068696)
Tissue: Undefined
Condition: normal

Marker genes (1):
- SLC18A1 (solute carrier family 18 member A1): experiment (PMID 31068696)
